VSX1
Homo sapiens, Harmonizome dataset JASPAR Predicted Human Transcription Factor Targets 2025

Link: https://ncbi.nlm.nih.gov/gene/30813
Set type: transcription factor
Association: target gene-transcription factor associations predicted using known transcription factor binding site motifs
Measurement: association by computational motif search

Genes (1952):
AKAP17A CST8 H4C15 H3C7 PRR20E TUSC3 COPS2 PP2D1 OPN1MW3 COL28A1 UBE2E3 DOT1L API5 OR8H2 SLC5A12 ITGA10 MEF2C ZFAND2B WDR76 TAAR8 KIF2B OR4K17 COL14A1 SLCO1B1 H2BC4
DLC1 KLRF1 LIPI HTR3E DDI2 SPRYD4 OR10K1 HECA KLB OR8U1 NIPSNAP3A CPA5 MFAP1 DUSP28 CD163 SSU72L6 OR4K14 SLC25A46 PRPSAP2 RNLS DDX60L GPHRA RNASE9 ARTN ZC3HAV1
CHGA SCPPPQ1 IGSF5 OR4N5 OR8G1 PRR23D2 THBS2 AKR1C1 PDK4 GPR141 OR2L5 SMARCAD1 ETFRF1 SLC15A5 MRPL48 EVI5 GOLGA8N FGF12 VPS72 MIPEP FCER1A OR4K5 CD200R1 OR8S1 ZRANB1
OR5L2 OR2L13 CPNE2 SLCO1B3 OR10K2 CANT1 DUXB MS4A1 METTL2B SRI UBN2 BUB1B-PAK6 ZNF519 ASMT GABRG1 TRAFD1 FABP9 CTR9 MACC1 MSR1 TPBG PMF1-BGLAP TRIM6-TRIM34 KIAA0408 OR2L8
OR4Q3 CCDC54 HEY2 OR10A3 RRH CENPF CRYBG1 OR10G8 CRB1 DBR1 RGS1 PM20D2 MMP12 ANO3 NAALAD2 KRTAP6-2 CTAGE8 EPYC CREB5 FMO4 FPR1 ASPN TDRD15 OR10AG1 TRIM22
ST8SIA5 TMPRSS11A ZCCHC13 DMXL1 AMTN ADAM20 GYPE MALRD1 OR2J3 OR4P4 DAND5 AGR2 VN1R5 PCYOX1 LURAP1L GPR21 ZNF728 HAO1 GCM1 SELENOI OR2B6 PNKD ABCA6 TMPRSS15 ZPBP
TMEM17 ICE1 ZMPSTE24 OR8H3 DNAI7 RFPL4AL1 RFPL4A TRIP4 PCLAF SMTN RIPOR1 CMKLR2 MINDY2 OR5L1 CLEC17A L3MBTL1 TRPM8 MPV17L SCYL2 FNDC7 ABCB1 FYCO1 ETNK1 FRMPD4 SPRY1
CCDC172 NPVF ALG10B UBA3 CNTNAP2 SLC38A1 OR2L2 CXXC4 ZNF117 ERV3-1 OR4C6 CASP10 PTPRQ RBM33-DT FGL1 RNASEL CTIF ZNF267 ENTHD1 ZFHX4 ASB14 MYH1 LHX8 OR4K2 OR10R2
TRIM64 PITRM1 GTPBP1 GRID2 GPA33 MAPRE2 GFRA1 ZNF784 OR56B2 METTL2A SNRPN OR2L3 PRR27 CLDN12 HECTD2 BRD3OS AGPAT5 UFM1 RASSF6 CLEC7A VSIG2 H2BN1 OR8K1 OR2G3 NOX3
OR5AC2 FCRLB GYS2 GSTA5 ZNF664 OR9K2 ALG13 OR5AL1 PAMR1 IL18 TRIM51 CUBN CCDC152 OR4D10 DMAC1 PGC SAMD9 GNAO1 OR52N4 PCDHGA5 YY2 MAGED4 SEH1L OOSP1 FOLR2
TAS2R10 TM4SF4 CCDC175 OR1L4 LPAR4 MOCS2 IDO2 PNN ACSS3 TMED7-TICAM2 DEFB112 ADGRL2 MIURF STK31 KLRC2 GDA PFDN4 LRRC69 FETUB TAX1BP1 EED TAS2R9 PSMA7 ATP13A5 UPF1
PTPRC ATXN7L3B ITFG1 TSLIG3B OMD PRMT1 WFDC11 TATDN2 VDAC2 FMN2 SYNGAP1 SPRR2E MSS51 NUP214 S1PR1 SGK3 GNAT3 TRIM49D2 RPS24 RNF10 OR4Q2 NECTIN3 PHF24 POLR3B OR52A1
HEPACAM2 ZNF670 CFH CFHR3 OR10G9 KCNJ16 RXFP2 ABCA10 OR51F1 ANO5 GLMN SSU72L3 POU2AF2 NOX5 OR6C65 ALDH3B2 METAP2 FTCDNL1 CA1 RPS23 SYT4 BDNF MYH8 UGT2A1 BMX
OR1A2 ARHGEF7 OR6C3 BABAM2 ZNF280A TMPRSS11B AICDA TMPRSS11F CACNG8 DTHD1 GJE1 GOLGA1 DEFB130A GMNC IFNAR1 DLX1 CAPN7 GSTA1 FANCC RRAGB FAABTP ASB11 OR4F17 FAM240A ZBTB8A
CLPSL1 ASB4 EHF ZNF536 TMEM225B OR10G7 NME9 DEFB107B ANKUB1 DEFB130B MRNIP PDE8B TSPAN33 ELK4 NDEL1 C6orf89 OR7C2 H4C7 MYL7 NEO1 CD300E SLC38A9 OR13G1 CR1 LYG2
TRAPPC3L OR1C1 MYH15 GABRA1 HRNR TSPAN19 SULT1E1 LRRIQ1 SLC35G1 NDNF TTC36 OTOL1 OR5T3 OCLN CHIC1 KRT222 REPIN1 ZBBX POLR1A LRRC70 CD200R1L LRRN3 CRYAB PEX7 VANGL2
FABP2 PCDHB12 SIN3A IGSF6 GFRAL APOOL TRPA1 OR2AP1 NANS TRIM13 FKBP14 GPR87 OR9I1 FAM240B TGFB1I1 GNG12 ATP12A OR4M2B CYP7A1 TNPO1 C8B RNF125 MPG DEFB119 ZNF410
TMPO PCDHA10 MFN1 ERMARD DYNLT2 OPN5 HLA-DQB2 COL4A6 COL4A5 GPR52 PRAMEF9 ZNF559 SLITRK4 GABRG2 KRT23 NKAPD1 RNF222 VHL SSU72L5 KRTAP21-2 PRAMEF26 MRFAP1L1 IL38 SCHIP1 DPP6
HGD OR9G9 CR2 OAZ3 OR4L1 GULP1 ADH7 XPOT CYLC2 ZFP37 BMPER ALMS1 GNG11 B4GALNT2 EIF4G1 THEM4 PCDHGB3 OR2D3 CSDC2 CTNNB1 TIPARP OR2G6 FBXO45 NEBL BMP10
HJV RAD54L TBC1D13 PCDHA5 FUT2 DORIP1 PAPOLG MSX2 DEFB110 COPS3 THADA IQCJ PSKH2 OR2T10 SOSTDC1 ZNF677 MBNL1 ESM1 OR52N5 MARCKS TRIM48 SLC11A2 TCIM ADAMTS19 ROCK2
IGSF23 ERMN HLA-B CCZ1B OR4A47 DEFB105A LGALS9C SNX24 PDHX IFIT1 GASK1A TMEM167B CHAMP1 ARL6IP6 KRT24 NDST4 HSD17B12 INPP1 KRTAP22-2 FCRL5 PCDHA4 OR13A1 ZNF737 LY86 CDC73
TRPC1 EVI2B SLC22A7 TEX50 ZNF789 IFNG ZFP2 OR5I1 CDC42EP3 POLR3F PRXL2A POP5 COL4A2 PM20D1 IMPG2 GLIS3 MAGT1 ANKRD30B TSPAN6 MYO16 SPINK13 RARS2 ORC3 GPR15 IL15
PLGLB2 CABLES1 ARHGEF26 OR51L1 ZBED1 SPTA1 GPRC6A CYP2C8 PFKM OR4N4 GCG OR4N4C AGR3 OR5K2 EMB FUNDC2 GP6 GPR160 VWA2 DPY19L4 PREX2 NME5 OR1Q1 SEC24C AKAP6
CNOT2 CXCL10 UQCRHL FOXO4 OR11H7 MPZL3 CPA4 SLITRK5 ZNF480 CDC14A DHDH SS18L2 OR2M2 RAPGEF3 ZNF235 SOAT1 CTLA4 INVS TYRO3 PPP1R36 CEACAM21 SPATA9 FRMD4A ZNF596 RBL1
OR5D18 OR4C15 TFEC OSBPL9 RFPL1 CDC37L1 SP140 C1QTNF1 H2AC4 FAM47C XKR9 LACTB2 RAB3C CCL25 P2RY8 GOLGA8B TTC39C CDK10 DPPA4 FAM47B RUBCNL ENPEP CD163L1 CFHR4 SERPINA7
DSG1 HHAT ZEB2 OR6K3 EPGN FPGT-TNNI3K KRABD5 CTSS IL9 UPRT PROC MNS1 GADD45A ZNF681 SRBD1 ATXN3L DYRK1A OR2A14 SCGB2A2 LRIT3 DRD3 PCDHGC3 KRTAP2-3 ATL1 MGA
TPCN1 DRC10 MS4A2 IFNE TRIM77 TRIM50 TRIM74 UGT2A2 DDIAS STX19 GSX2 MAF1 LRRC37A2 UFC1 NUP205 ARHGEF33 OR6N1 PPFIBP1 ZNF2 ZNF546 FKTN GALNT5 RRN3 ZIM3 SPAST
PBOV1 DCTN6 SPINT4 LMNTD1 KIR2DS4 LARP1B RNFT1 OTOR TAFA4 GDAP1 TRIM39 SH2D3C ZNF658 CCDC144A H2AC11 HSD17B2 CXCL8 MED17 NRXN1 KLC3 RGS18 CAMLG PCED1B OR52B6 APOH
PLGLB1 OR6C6 IL5 KRTAP10-11 LYPLAL1 CRYGC CNGA3 CYLC1 MANEA OXT PRPF38B UPB1 TRMU HADHB PCDHA6 TEKT3 MAGEA8 SRPK2 SERTM2 ANGPTL1 LRRC39 COX10 ISCU ZFP30 RBM14-RBM4
ZNF160 HEPH FANCD2 GABPA PCDHB11 PRRG4 COPS4 PNRC1 TCHHL1 POLR2J3 SP5 CRIPT MITF ANKFN1 CFAP299 AGXT RPL36 RADX ZNF892 IBSP CLRN3 PCNX4 RBBP6 SPATA45 SNX7
ITGA1 PELO CDK7 RAB33B PSKH1 COG3 DHX40 EFR3A ZNF766 RPS26 GTF2H2C APOBEC1 JCHAIN ARL14EPL PHEX UGT1A1 KRTAP7-1 UBR1 ANKRD36 SLC35A1 SPINK5 ANKRD22 DRAXIN CEP44 TRIM64C
IL21 PNLIPRP3 ARHGEF18 NFIA GNRH1 ATP5PB NEIL1 IREB2 TMEM212 ABHD5 PARP15 SENP6 FASLG RGPD1 FASN SCAF1 OR4C16 MECP2 CHAF1A HNRNPA3 OR51B6 SCO1 GRIA1 ZMAT4 TAAR9
CHCHD2 CDKL4 SAMD9L CLCN5 CSN1S1 GSTA2 APBB1IP GOLGA8T GOLGA8H GOLGA8J IMMP1L STAM PTP4A1 UNCX OR6Y1 FOXC2 DEFB114 TPX2 LUZP2 DUSP12 TNFRSF11B SERPINC1 FAM216B TBR1 FERMT3
ZNF879 ILDR2 MAEL GGA1 HLA-DOB GJA8 OR7A5 ABCB5 POLR1B OR7C1 MSL3B OR5D3 TBL1X LEKR1 TMEM63B CMC2 LDHD FAM47E-STBD1 SFTA2 POLM ADAD1 SNX2 CLTC OR4N2 HESX1
SALL4 ETFBKMT EVA1A MANBAL DHRS9 DDX27 RYR1 TRIM49C RPS8 RMDN2 BRINP2 DEFB103A SPATA13 OR8B3 RNASE7 CSNK2A2IP FAM177B SEMA3C OR10G3 OR13C4 IMP4 SEMA4B EDA PCDHGA7 KLHL41
PITX2 GNE PIN4 CCNJ MMP10 PROP1 OR14J1 PCGF6 NKAPL DNM3 ADAM2 ECM2 PARP1 IL17RD ABCA9 LAMA4 STARD3NL NDUFA8 ZNF124 ITGAV VAPB CYLD SLC13A1 CCDC116 HTN3
STRADB ELMOD1 ERMP1 AP5M1 CATSPERB TMEM126A PLN MTR ZNF195 HSPB3 ZNF738 OR14A2 SMARCA4 TPTE OR10H4 LITAFD ERC2 CRISP2 PCDHGC4 KCNJ2 TNKS IL22RA2 NPIPB6 PCDHGA3 GUCY2D
SMC4 MAP2K7 TNFAIP3 CFAP73 KIF6 KCNIP1 CRYGS CLDN14 TMEM202 CHD1L OR5AR1 SLMAP WDCP DHX30 AIMP1 HLA-DMB PRKG2 FLG2 PMEL TRPS1 TMPRSS11D S100G TOR1AIP1 PALMD KLRC1
GALNT17 NIT1 PFDN2 SDC2 DLAT SAYSD1 RNF133 OR4S2 TMPRSS3 BAZ1A FLACC1 GLRB NEUROD6 CPLX4 ZNF107 CORT ABCC9 LCMT1 MYPN ZKSCAN3 ZNF595 TCERG1 COX6C BCAS2 MRO
TLR10 DDX46 KLHL12 GABRR3 MAEA RB1CC1 ZNF445 CCDC194 IL17F FCGR1A SHLD1 ITPRID1 KRTAP15-1 LOC101928965 LSM8 SMU1 MC2R FMO3 SNRNP48 ABRACL RCBTB2 CCDC192 MGST1 SLC10A7 FAM221A
LIX1 MRPS30 PCDHB6 BTN3A3 TLE4 SLC24A4 MRPL9 ALDH1A3 CD9 TAS2R7 OR2T33 PTHLH KCTD20 RNASE12 NPAT PXT1 PIGT OR6C2 MUC3B OPRPN ACTL7A ACAD10 GRWD1 MTFP1 UBQLNL
WWTR1 MORF4L2 SPATA31F1 CCL15 IFT88 OCRL HBZ ARHGAP33 OR5V1 ARHGEF10L SORBS2 ITM2B HMSD COLEC10 OSTN NFATC4 OR5H6 BPIFB6 EI24 GIMD1 ATP11C TBX19 RNF180 ZNF585A JHY
H2BC11 SYT1 HFE PIH1D2 USP30 OR9Q2 OR51M1 TMEM39A POGLUT1 GARIN1B DDR2 ARSF SEMA6A OR2A1 NBPF19 LMBRD1 ZNF304 AP1AR CLCN3 FOSB CREBRF ZNF705B FRG2C H2BK1 ERVV-1
KIAA1586 SLC9A4 CFAP36 BPIFA3 PKN2 WDTC1 ISOC1 USP43 CAPZA2 IL31RA MSRB3 OR8J3 MAB21L2 CD101 CLEC2D POSTN DPYD OR4K1 FIGN PBRM1 BEST3 ABCC10 SGF29 GZMH PRKG1
ZNF620 ZNF619 PCDHB14 NPIPB11 UGT1A3 CLRN1 GALNT18 ALG14 SCARB2 KRT26 GSPT2 SLC35F4 RPTN TCEANC RAP1B SEC11C TRIM42 ZNF396 CLEC12B SLC9A9 VLDLR OR51T1 PKP2 BICRAL MYRFL
THAP5 PNPLA8 GAREM1 LDB2 TDRKH TMEM139 MRGPRX3 PBX1 BMP4 UQCC3 WDR11 B4GALT3 IL33 BLK GLYAT DCBLD1 SLC26A3 HELT ATF6 ECT2L MPP2 ATG7 ATG5 FSTL5 TAS2R39
EIF4H HMMR RPL30 KLRK1 CSRP3 RIPOR3 FDCSP PIK3C3 GAR1 POU1F1 CTAGE15 CLK4 GLRA2 SACK1B SERTAD4 RGS21 MARCHF2 WFDC3 OR5T1 DNTTIP1 SCG3 MAP3K19 INPP4A KRTAP4-8 UGT1A4
OSTC RBM27 CDC42SE2 ADH6 RFTN2 DCLRE1B GAPT SZT2 MED8 TMEM165 PYROXD1 IL17B OR5A2 RAB11A DGKB MRPS35 SMIM18 IL12B ARID1B KLHL28 CDK5RAP3 OR13D1 SULT1B1 H3-3A TYR
PRP4K OR2M3 USP18 VCX3B OR6C68 LDHB CD2AP TNNC1 SMPDL3A KLRB1 NDUFAF5 LCE1C RNF217 PKD2L2 OR6K6 SEPTIN14 GJA9 CYRIA ACSM1 FBXO38 AFF1 HSD3B2 NPIPB7 GLIPR1 SLC25A5
FABP12 HTR4 OR52J3 SLC16A9 NFKBIZ PRRX1 PLEKHF2 JAM3 JAGN1 OR52P1 MRPS33 RSPH4A BDH1 RNF139 GANC ZNF880 PLEKHG7 TASOR2 CD83 THSD1 MYO1A RASSF3 VPS26A TSGA13 NSMCE1
DFFA KLRC4-KLRK1 MRPL3 NSG1 ASB12 STAC SQOR BPIFC STEAP2 RALGPS2 OR5D16 JMY CFAP54 C1S LARP4 DMGDH OR52H1 PLCXD3 SGSM1 PIP5K1A ANKRD42-DT MCM3AP ASXL3 DSCAM MEPE
NWD1 TRNAU1AP EYS SUGCT GMNN TMEM72 TMEM260 SHROOM3 ATG10 PTPN22 CEPT1 DRAM2 SEZ6 ENAM H3C13 PAG1 HYAL4 MS4A3 DCX SPATA7 IQCB1 DMAP1 OTP NLGN3 ARL4D
MEI1 GDPD4 PLPPR5 SEMG1 FCRLA ZNF551 SLC25A44 PLIN4 SPSB1 STIL CNOT8 OVCH2 PI3 ACADM GBP2 MGP IFNW1 IL1RAPL2 SLC2A2 PTPRZ1 OR1L6 PTX3 RSPH14 ADGB WDR3
POT1 DEGS1 PHF11 KL TMEM218 COQ10B BROX GLRX2 MAGED2 MYH4 PTPN11 HOOK3 LMO3 SMR3B SNRNP70 ZCRB1 TENT2 GALNTL6 SLITRK1 PNPO WDR64 TMEM53 LTBP4 SATB2 CERKL
PLCL2 MGME1 ANGPTL3 SLC22A8 PHOX2B FIBIN MRPL47 PCDHGA10 SSR3 ARL2BP CCDC7 ZNF212 G6PC2 CRY2 AIG1 BCAP29 CCDC178 IL20RB KCTD3 ASB15 MYH10 HSD17B11 IFITM3 SEC61A1 ANTXRL
XIRP2 IL33R IL18R1 NAPG LCOR UGT1A5 C3AR1 CCDC196 ST8SIA2 EPC1 TM9SF4 ARHGEF9 KCTD4 RHOH ABCB7 COL4A4 SRSF8 HTN1 VCAM1 APOL3 DNAJB4 MED27 FSIP1 SERPINB8 WDR17
BTNL2 ACRV1 DKK2 TTPAL PPP1R2C POLR3G CCL18 AK9 ADH5 OR4E2 RHOF MACROH2A2 ROS1 TAS2R8 EXO5 REG3G NOSTRIN ACTR3B PCBP4 STT3A NUP85 CCDC9 TRRAP MAPK15 HLA-E
TANK ZFYVE19 DHTKD1 SLC28A2 RAB25 SLC3A1 ARHGEF15 CRB3 CMTM7 MTMR14 PCCA CEP85 GTF2IRD1 PLS3 OR1L3 IFNA21 DHRS7B PACRGL TREML1 TAF1D CEP97 GABRA2 SEC23A WIPI2 DEPTOR
SPMIP10 PLAAT4 GP2 AMELX BCO2 VPS35L MS4A5 UBXN2B MSANTD5 SIDT1 GPR65 AMER3 CTXN3 MXD1 MPZL1 SEC22A RWDD2A ZC3HC1 NNT GORAB KLHL15 RAB27B CEP128 GYPB FAR1
PCDHGA9 PRAMEF7 RPAIN KCNN4 CFAP91 TTC8 FAM186A FYB1 TBK1 CRH SPNS1 HNRNPM CEP41 PCDHA3 CDH20 HTATIP2 SPAM1 NAXE PCDHGB2 SCN3A PCDHGA12 OR52E4 PSMB6 RAB9B VPS41
H3-4 PLSCR3 WWC1 TOM1 ZNF559-ZNF177 USP8 FBXO40 KERA COMMD3-BMI1 KRT28 HYDIN SLC25A27 CYP39A1 LMO2 IGFL2 CD46 SPATS2L APOL6 SETD1B KRTAP4-4 FKBP6 RTL8C RPL6 UBAP1L NOCT
CRISPLD1 MAT2B DEFB113 TMEM156 RDH12 AGTR2 NTRK2 PRB3 PCCB GARIN1A TARP DIDO1 PPP4R4 TLX3 EOMES PCDHGA2 TMEM52B UPK1B EXOSC10 DNAJC15 FBXO36 OR5M1 LRAT OR4K13 CCDC22
CSTF3 LY6G6F SDCBP ZNF608 H2AC25 PLAAT2 TRIML2 ZNF143 CYBB ZNF263 MTIF2 CCDC146 LARS2 PDZD2 FAM174B SH3YL1 BCL6 SH3BGRL POTEF HMGN5 CA14 GZMA PTCH2 SACS KGD4
RHCE PIGG ZNF721 OR11H4 DTX4 ZNF534 KRTAP13-1 PEX19 CT83 NUDT4B ATOH1 GLCCI1 GPR33 SPTAN1 CD1E EPB41L1 ZNF417 PLCL1 SNCAIP CT55 SCG2 SWT1 ZNF91 KRT34 SNRPD2
SSUH2 ZSCAN26 OR13C8 MED18 PDILT CLDN6 CFAP161 TEK KLHL8 KRTAP4-3 RPS6KA6 RAG2 EPB41L5 EBPL SUMF1 GC UMPS ABLIM3 TNP1 GALNT1 ZFC3H1 SUB1 JADE1 CLEC9A UBXN4
FOXN3 AOC2 BLTP1 KDM4D EFHC2 CWC15 PCDHA1 ATG4C VCL RGL4 OR10H3 SLITRK6 EBLN2 HTR2A FAM131A RSRC1 SLC35F1 POLG2 INTS6L NASP GALM PTPMT1 THEMIS OTX2 PRAMEF12
RHAG SUN3 TBP PLXNA4 THSD4 BARHL1 LIMK2 NEU2 HAPLN1 ZNF718 TXNIP RBM17 DNAJC12 RPS27 TMEM154 OR56B4 RAD50 ADH1A CCN5 SMAD9 COL5A2 AMBN DEFB132 CPA6 OR14L1
SAA4 RNF185 THAP6 FBXO25 SPATS1 NEB SMIM19 GSTO1 PCDHGA11 TNIP3 CSTL1 OR4K15 LRGUK HOXC4 MACROD2 DPRX IL36RN GALNT3 SRFBP1 TRPC7 TRIM51G UVRAG PIK3C2G TDO2 YOD1
KRTAP20-2 NR2F1 LUC7L2 GGA2 CUZD1 LGALS9 EHD2 LCLAT1 MRPL45 FKBP9 ETAA1 ARL13A SKA3 NLRP4 NLRP11 UTP20 VWA8 ADAM28 TMEM244 PPID RAC2 TIMMDC1 TMEM71 FTO ZNF514
CGGBP1 OR51I2 NLRP1 TRIM60 SMNDC1 EXOSC2 IQCF1 PLAC1 SERPINI2 FEZ2 RASSF8 ZDHHC6 ASIC1 DLEC1 OR10Z1 MFSD11 CNKSR2 PATE2 CWC27 SMIM35 LCE1D PDS5B ZNF821 NPM1 OXR1
PEX39 LRRC49 GNRH2 MTX2 SPHK1 DPPA3 GPRC5C KHDRBS2 MKLN1 FANCM NRM GKAP1 IDO1 PCDHGA6 HSBP1 CRIPTO3 EFCAB10 CYB5R2 BPHL THOC5 SLC19A3 OTX1 TRAT1 TSACC TM4SF20
MGAT4C SYNJ2BP-COX16 RBMS3 NOXRED1 TPGS1 GTF2F2 BTBD3 SYAP1 BAMBI GPR158 LRFN3 FUT1 FGF21 KDM4A APOBEC3C DEFB108B SHOC2 CYSLTR1 DTWD2 DYNC2H1 CCDC38 PCDHB4 HADH F13B GALNT14
LIPM SCEL STK32A RPS3 DKK1 CHAC2 OR2H2 LRRC17 TMEM207 RORA CST9L USP20 CLVS1 ST6GALNAC5 HRH4 NAIP RMDN1 ROBO2 CEP290 CPNE3 ZACN PXDNL VDAC3 IARS1 TBC1D21
MPHOSPH6 TAS2R20 GXYLT2 CYP4B1 OR3A1 TMEM39B TMIGD3 SUDS3 SIRPA TAF1B PLRG1 WBP11 HDAC4 ALDH8A1 SLC22A9 SLCO1B3-SLCO1B7 NRAS YIPF1 TBXAS1 KLK12 CXCL9 NPR2 PRAMEF1 PRAMEF2 POMGNT1
LMNB1 PCDHB7 GRHL2 MYO7B IFNA1 OR9G4 YAP1 CIMIP4 OR1J2 PPM1A OR2K2 ADGRD1 PROCR B3GALT2 MYCT1 CCT2 ABCC11 TPH2 B3GNT6 SLC15A2 OR5J2 LRRC37A3 ZC2HC1B RPL11 CENPC
PPP2R1A PDCD6IP ALPK3 IQCF3 MINAR2 IL18RAP MICAL2 TMEM35A ZNF674 WASF2 RIT2 TLN2 TMPRSS7 FMNL1-AS1 SFRP4 GRPR ITGA4 MFF DLGAP5 MCM8 SDSL STEAP4 PRKCI BICRA VWC2L
OR2J2 DCLK2 PRDM7 DEFB134 CHD6 VN1R1 ADAP2 TEFM RPL22L1 EXD2 GAGE12B TNKS2 SCML4 CXCL13 CNTF ZNF451 CFI ODAM DEFB126 CYTIP PAPPA MMP2 PPT2 STX8 CFAP52
FKBP7 OR2V2 SERPINB12 MFAP5 CENPI PRDX1 RNF7 BLOC1S1 MAGEB6 PPP1R42 CABCOCO1 SAMD7 FAM13B CCNDBP1 C4BPA HLA-DQA2 RFC3 RHOBTB3 CAPZA1 RIC8B CLDN10 ATP6V1C1 KIF24 OR2W3 STAU1
YJU2B KCNJ15
